Gene set: spore wall (GO:0031160)
Species: Saccharomyces cerevisiae
Database: YeastEnrichr library GO Cellular Component 2018
Set type: genes annotated to a Gene Ontology cellular component

Genes (12):
LDS2, SPR28, SSP2, CRR1, CDC11, SPR3, LDS1, RRT8, RRT12, SPS100, CDC3, SPR1
